# Sick Sinus Syndrome

Organism: Homo sapiens
Source: Enrichr library DisGeNET
Set type: genes associated with a disease
Resource: https://www.disgenet.org

Genes (19):
CCN2, POMC, HCN4, HCN1, FGFR3, PRH2, CACNA1D, FN1, THBS1, SGO1, VEGFA, IL6, CCL2, MYH6, KCNJ5, GNB5, FBN1, SCN5A, COL1A2
